hypotrichosis
Homo sapiens, Harmonizome dataset GWASdb SNP-Disease Associations

A hair disease that is characterized by sparse hair on the scalp resulting from abnormal hair follicle development and has_material_basis in mutations in proteins involved in hair growth, division or proliferation of cells within hair follicles. (Human Disease Ontology, DOID_4535)

Link: http://jjwanglab.org/gwasdb/gwasdb2/gwasdb2/go_trait/DOID:4535
Set type: disease
Association: gene-disease associations by manual GWAS curation
Measurement: genetic association by data aggregation from genome-wide association and other genetic association studies

Genes (56):
- AR (androgen receptor)
- EDA2R (ectodysplasin A2 receptor)
- OPHN1 (oligophrenin 1)
- HEPH (hephaestin)
- HDAC9 (histone deacetylase 9)
- IL2RA (interleukin 2 receptor subunit alpha)
- CIROZ (ciliated left-right organizer protein containing ZP-N domains)
- TSBP1 (testis expressed basic protein 1)
- SPPL2C (signal peptide peptidase like 2C)
- SLC14A2 (solute carrier family 14 member 2)
- SLC16A12 (solute carrier family 16 member 12)
- MAPT (microtubule associated protein tau)
- MAPT-AS1 (MAPT antisense RNA 1)
- KANSL1 (KAT8 regulatory NSL complex subunit 1)
- LOC100288310
- CRHR1 (corticotropin releasing hormone receptor 1)
- MALRD1 (MAM and LDL receptor class A domain containing 1)
- STX17 (syntaxin 17)
- ITK (IL2 inducible T cell kinase)
- ST8SIA5 (ST8 alpha-N-acetyl-neuraminide alpha-2,8-sialyltransferase 5)
- NTM (neurotrimin)
- APOLD1 (apolipoprotein L domain containing 1)
- ST3GAL3 (ST3 beta-galactoside alpha-2,3-sialyltransferase 3)
- CPVL (carboxypeptidase vitellogenic like)
- MICA (MHC class I polypeptide-related sequence A)
- MUCL3 (mucin like 3)
- IQSEC3 (IQ motif and Sec7 domain ArfGEF 3)
- ZNF217 (zinc finger protein 217)
- OPCML (opioid binding protein/cell adhesion molecule like)
- ALPK1 (alpha kinase 1)
- BTNL2 (butyrophilin like 2)
- ZNF407 (zinc finger protein 407)
- EHMT2 (euchromatic histone lysine methyltransferase 2)
- ACOX1 (acyl-CoA oxidase 1)
- STARD13 (StAR related lipid transfer domain containing 13)
- UNC5C (unc-5 netrin receptor C)
- THSD4 (thrombospondin type 1 domain containing 4)
- DCBLD1 (discoidin, CUB and LCCL domain containing 1)
- MBNL2 (muscleblind like splicing regulator 2)
- FNDC3B (fibronectin type III domain containing 3B)
- SERPINB8 (serpin family B member 8)
- ST3GAL1 (ST3 beta-galactoside alpha-2,3-sialyltransferase 1)
- AFG2A (AAA ATPase AFG2A)
- ALAD (aminolevulinate dehydratase)
- ACAP2 (ArfGAP with coiled-coil, ankyrin repeat and PH domains 2)
- CSMD1 (CUB and Sushi multiple domains 1)
- PHLDB2 (pleckstrin homology like domain family B member 2)
- ZBTB16 (zinc finger and BTB domain containing 16)
- ITSN2 (intersectin 2)
- EPB41L4A (erythrocyte membrane protein band 4.1 like 4A)
- TMEM215 (transmembrane protein 215)
- SGK1 (serum/glucocorticoid regulated kinase 1)
- THRB (thyroid hormone receptor beta)
- LGALS14 (galectin 14)
- ZNF677 (zinc finger protein 677)
- UBE2E2 (ubiquitin conjugating enzyme E2 E2)
